Phenotype: dark adaptation
Species: Danio rerio
Database: ZFIN single-gene phenotypes, by affected structure or process
Description: The process by which the rods of the retina gradually become fully responsive to dim light when no longer exposed to bright light.
Identifier: GO:1990603
Parent terms: is a cellular response to absence of light
Aspect: biological process

Genes whose perturbation gives this phenotype (1):
- hrh3 (histamine receptor H3): (increased process quality) hrh3<hki2/hki2> ZDB-PUB-171019-2
